PD228612
Homo sapiens, Probes & Drugs

Targets (4):
- TDP1 (tyrosyl-DNA phosphodiesterase 1): biochemical pActivity 4.3
- POLB (DNA polymerase beta): biochemical pActivity 4.4
- CASP6 (caspase 6): biochemical pActivity 5.04
- L3MBTL1 (L3MBTL histone methyl-lysine binding protein 1): biochemical pActivity 5.35
